Gene list: MP0000428 abnormal craniofacial morphol
Species: Mus musculus
Database: Enrichr library MGI Mammalian Phenotype Level 3
Set type: genes associated with a phenotype

Genes (889):
L11JUS53, Fgf16, Map2k1, Ncoa3, Manln13, Cdk2ap1, Gas1, Hps6, Mgat2, Casp9, Msc, Flna, Slc8a1, Foxd3, Amelx, n-TUtca2, Hmga2, Slc26a2, Pcgf2, In(15)4H, Smad2, Tgif1, Pax3, Ids, Lrp4,
NUR3, Mcdq1, Slc32a1, Crebbp, Prrx1, Lmo4, Hsd17b7, Lamp1, SHO2, Sox2, Bmp5, Fuz, Ptch1, Asph, Ccl2, G6pdx, Hic1, Pou3f4, Pnn, Rps6ka6, Pdgfa, Slc24a5, Nf2, Slc35d1, Sgpl1,
Slc39a13, Ybx1, Foxo1, Gli2, Trpc2, Mir140, Bnc2, Sos1, Gata3, Hprt1, Skull22, Hspb2, Tbx22, Npr3, CRF15, Sox9, Nfatc1, CYCSP, Kcnj2, Gcm2, SBSE, Dalir, Hmx1, Map3k7, Six1,
Cdkn1b, Pou1f1, Mib1, Ripk4, Vps54, Nell1, Zic3, Pex2, CRF8, Flnb, Dspp, kkt, CRF18, Hoxd1, Baz1b, clf2, Cecr2, Igf2bp1, Med1, Hps5, Hoxa5, Enam, Col11a1, SSNT2, Dntcs2,
Col1a1, Gtf2ird1, Notch2, Myo5a, Eef1a2, Itga11, Cask, Folr1, Rspo2, Twist1, Tgfb3, Nipbl, Bmi1, Brwd3, Met, Klk4, Pfas, Tnfsf11, Gabrb3, L11JUS54, RGSC1460, Runx2, Abl1, Krit1, Wnt9b,
Nppc, Nkx2-5, Pax7, Prkg2, Acvr1, Jmjd6, Mnt, SSNT3, Lmna, Nf1, Med12, Tbx15, oel, Uhrf1, Schip1, Mdmg1, Vdr, Skull23, Fzd1, Sp3, Zmpste24, Pax9, Col7a1, Pygo2, Lama5,
Skull7, Gja1, G3bp1, Lrig1, Slc4a4, Pcsk6, stm, MSSQ17, Foxa2, Ngfr, Stk36, PPD, Lig4, Cbl, Ext1, Nog, Fgfrl1, Large1, Skull3, Rpsa, Rara, Pitx1, Skull14, Akap8, CRF17,
Huwe1, Mndl2, Aldh1a2, Smad1, Manln11, Col10a1, Msx1, Lef1, Snai2, Wnt9a, Disp1, Supv3l1, Plxnd1, Cbfb, Por, Far, Ilk, Cdon, Dxcp2, Tiparp, Foxp3, Dvl2, Dntcs1, Pten, Tgfb2,
Acvr2a, Cited2, Krt6a, Ptpn11, Lhx1, Nkx3-2, RGSC906, Dll3, RGSC756, Nsd2, Opa1, Hdac7, Hhip, Mapk8, Fes, Krt6b, Dkk1, Hoxa2, Bmper, Sumf1, Efna5, Mef2c, Rarg, Sc5d, Nano,
Hesx1, Csf1, Ptprj, Pbx1, Cbs, Ndst1, Tcf15, Aldh1a3, Ctnna1, Ddr1, Arnt, Br, Hes1, exma, Il12b, CRF14, Smn1, Shroom3, Prkar1a, Igf1r, B3gnt2, Fbn1, SKC15, Ctsk, Hydin,
CRF21, Etv5, mn, Manln14, Foxg1, Plau, Pex11b, Dmrt2, Evc, Bcor, Sox5, Elavl1, Trp73, Hspg2, Otx2m1, Sfn, Otulin, Nrp1, Sirt1, Wnt5a, Egr2, Ihh, Iac, Fat1, stb,
Tbx18, Sim2, RGSC268, Alx4, Trim71, Ccd, Thra, Myh10, Egfr, 2610005L07Rik, Ifng, Gab1, Mmp20, Slc39a4, Fbln5, Mta2, Hey1, Vhl, Skull19, Ednra, Ncoa6, Npr2, sho, Manln1, Pitx2,
Oca2, Ltbp1, FWTH1, CRF30, Fgf18, Satb2, Vcl, Fkrp, Arid5b, Apaf1, Efnb1, Dlx6, Bdnf, M357ASP, Fign, Fgf9, Pthlh, Nphp3, Clps, Aqp3, Hira, Col11a2, Csk, Dmrt3, Casp3,
Ppt1, Thrb, Hdac8, Mycn, Il17a, Dusp6, Ctnnbip1, Vax1, Slc25a19, Sostdc1, Papss2, Hexa, Nodal, Grb2, Nkx2-3, Mndl1, Hs2st1, Hhex, Ambn, Zeb1, RGSC803, Cyp26b1, Hdac1, Gusb, Krt10,
Msi1, Ddr2, CRF9, Lama3, Hoxa1, Sharpin, hy1, Cacnb2, Hoxb2, Tnfrsf11b, Col2a1, UWL, CRF19, Skull11, Rbl1, dmpy, Dmp1, Fgfr2, Ostm1, L1cam, CAL7, RGSC566, Jag2, Crkl, Gna11,
Mc1r, Edaradd, Tnfrsf11a, Ccn3, Dlx2, Skull16, Map3k3, Dsg3, Phc1, Skull9, Plat, Gli3, Smad5, Foxh1, Fgfr3, Fcer1g, Ercc3, Mesp1, Cacna1s, Nrp2, RGSC1854, Sox3, AM3, Erbb2, Luzp1,
Manln17, Acan, Kat6a, Rere, Lgr5, Glce, Lias, SRT, Tbx2, Skull26, Dscam, Tcsz1, Gsk3b, RGSC1473, Htt, Skull24, Edn1, Ski, Celsr1, Tfpi, Rb1, Pds5a, Kif3a, Ankrd11, Gdf1,
Skull25, Cnbp, Frem1, Rps6ka3, Atmin, Nfatc2, E2f5, Siae, Cryab, Axin1, Itga6, Bloc1s3, Ap3b1, Meox1, Nos2, Psen1, Rarb, Clcn5, Dnah5, Ncstn, Dlc1, Dhcr7, Sall4, Dag1, Nfkb1,
Bmp1, Zfp423, Sptbn1, Skull4, Pcsk5, SKA11, Krt17, Lmnb1, Shh, Ldb1, lgl, Lmx1a, Poll, Cdh5, Frs2, Apc, Maf, Osr2, Otx1, Inpp5e, Rcan2, Emx2, Pah, RGSC252, Ehd1,
Bey, Lmx1b, Skull13, Clcn7, CRF31, Pstpip2, Lamb3, Mbtps1, Lpar1, Kcnh2, Creb3l2, Lrig3, Bbs1, GPG2, Pdgfc, Skull21, Axin2, Mapk7, Cdx1, Hoxb8, Tcsz2, FWTH2, Kmt2a, Dbf, Hoxb1,
Pax8, RGSC1371, Dnmt3b, Tbx10, GPG3, Ednrb, Cycs, GPG5, CRF27, Tcsz3, Gbx2, Uros, Mfsd12, Smo, Alkbh1, Dxcp1, Ift57, CRF16, L11JUS55, RGSC1707, Lhx8, Cisd2, Skull8, Sall3, Recql4,
Shox2, H19, Itga4, Hdac4, Pkd1, Ptpn9, Lhx2, Ttc21b, Gpc3, Krt4, Napa, Mks1, Sumo1, Manln18, Mtf2, Nkd1, CRF6, RGSC1490, ocd, CRF7, Ryk, Ebf2, Lrp6, Tacc3, Akap17b,
Terf1, Foxc2, Dicer1, Itgav, HPMD, Hif1a, Manln19, Vezf1, Sp6, Chst11, Tom1l2, L11JUS52, Sp8, Nectin3, Diaph1, Dlg5, Aspm, Lasp1, Inhba, Klf2, RGSC1679, Nfix, PEA1, Vng, Dnm3os,
Krt2, Fgf10, Gnaq, GPG1, SNOL, Limk2, Ptprf, Fos, Vmn2r81, Klf4, Hand1, Csnk2a1, Lyst, Gad1, Dym, Eng, Isl1, Skull20, CRF20, Cdkn1c, Foxc1, SIMS, Rasa1, Mkks, Csrnp1,
Pou3f3, Slc39a1, Cdkn1a, Kat6b, Skull12, Nectin1, Skull10, Gsdma3, Med31, Itgb4, RGSC576, Atf4, Eya1, SSNT1, RGSC117, Arsb, Ece1, Skull6, Ift88, Pkdcc, Idua, F11, Plcb1, Ovol2, Spag6,
Ccnd1, Foxq1, Ctsa, Trps1, CRF22, Slc27a4, Cenpa, Kit, Zmiz1, Elp1, Meox2, Hras, Gsx1, Vegfa, Ubr5, CRF5, Lama2, Ryr1, HLB130, CRF10, Gdf11, Skull2, Pax1, Rai1, Krt5,
Rpl38, Setd2, L4JUS28, Rgma, Brd4, ABN, Dlg1, Sh3bp2, Fzd2, Pomgnt1, Rad23b, Sgsh, Phex, Hoxb3, Prcp, Ate1, Tbx3, Wnt1, Manln16, Hand2, Hapln1, Sox11, CRF12, Itgb8, Cyp2g1,
Ssbp3, Hectd1, Trp63, Tle5, Adam10, Eya4, Ltbp3, Manln9, Ep300, Spry2, Inppl1, Glg1, Gsc, TMGC27, Akap6, Hfm, Il4, Postn, Arid3b, Hoxc13, Rev3l, Foxe1, Mrtfb, Bcl11b, Emx1,
Llgl1, Bmp7, Grhl2, Chd7, Socs7, Cby1, Mecp2, Ccn2, RGSC448, Xrcc2, E2f4, Sirt6, Lats2, Hoxd3, Dlx1, Dcn, Six3, Trpm6, Men1, Rad17, Rxra, Lbr, Fst, RGSC1532, Acvrl1,
Bmp4, Marcks, Cbx2, Rfng, Flvcr1, Tcf7l2, Tcof1, FRG, St14, Bmp2, Src, Zic5, Lrp2, Lpar4, Sulf1, crn, Tcirg1, Manln6, Rdh10, Manln3, Nfia, Zfp950, Pds5b, Fgf8, Zfp640,
Polh, Spry4, Igf2r, Ttn, Chuk, Skull17, Fgf6, Ofd1, Aph1a, Pdpk1, L4JUS30, Alpl, Mafb, Chrd, CRF25, Piga, F11EX, Hps1, Snai1, Dph1, Ctsl, Msx2, Atr, Braf, Itgb1,
Lrp5, Adamts2, Egln2, Hyal2, Skull18, Zfand5, Mecom, Kitl, Hoxa3, Ncor2, Mmp14, Sh3pxd2b, Rax, Prkra, Lamc2, Cxcr4, Naglu, Pax6, Fbln1, Minute, Pgap1, Alx1, Otx2, Hsd17b2, CRSL, Hoxd4,
Trp53bp2, Scube1, Il10, Acvr1b, Twsg1, Foxf2, Zeb2, Traf6, Irf6, Slc39a2, Dyrk1a, Skull15, Eif3c, Pdgfra, Gdf6, CRF13, AI848100, Pth1r, Bmpr1a, Snx2, Ptk2, Bcl2, Mmp16, Spi1, jb,
Alx3, Psip1, Fbxo11, Ephx1, Otx2m2, Cyp26a1, CRF29, Bbs4, Ror2, Ctnnb1, Antxr1, Spred1, RGSC1682, GPG4, Gnas, Prdm16, Csf1r, Ascl1, Foxp2, Zic2, Hps4, Foxi1, Tulp3, CRF4, Slc4a2,
Acd, Bhd, srn, Aspa, Rpgrip1l, Trip11, Stk11, Chrnb2, gdn, MSSQ18, Fanca, Manln8, Bpnt2, Abca12, Sfrp1, Mitf, Flg, Fgfr1, Cftr, Ache, DJ, Aldh1a1, Ccm2, Itgb1bp1, Tshz1, bh,
Dsc1, Mdm2, Tfap2a, Dlx5, Nfe2l2, Manln5, Skull5, Frem2, RGSC615, Fas, Nek1, Efnb2
